Baclofen
Homo sapiens, Harmonizome dataset CTD Gene-Chemical Interactions

A monocarboxylic acid that is butanoic acid substituted by an amino group at position 4 and a 4-chlorophenyl group at position 3. It acts as a central nervous system depressant, GABA agonist and muscle relaxant. (Chemical Entities of Biological Interest Ontology, CHEBI_2972)

Link: http://ctdbase.org/detail.go?type=chem&acc=D001418
Set type: chemical
Association: gene-chemical associations by manual literature curation
Measurement: association by literature curation

Genes (8):
CREB1, FOS, MAPK1, TNF, MAOB, CFTR, MAPK3, ABCC4
